Gene list: spermidine biosynthetic process (GO:0008295)
Species: Drosophila melanogaster
Database: FlyEnrichr library GO Biological Process GeneRIF Predicted zscore
Set type: genes predicted for the term from their co-expression with genes already linked to it

Genes (55):
modSP, Gk1, stmA, Mctp, Dif, GluRIIA, stck, betaTub97EF, PGRP-LF, bdl, gzl, Plc21C, PGRP-LA, vri, LamC, Drs, Pde6, wkd, Acsl, wat, Nha2, PGRP-LC, Lpin, IscU, Ddc,
Treh, pyd3, Ncc69, Tep4, nec, Oamb, Shal, SPE, Irk2, mxt, Wdr62, Zip89B, Rim2, IP3K2, Esyt2, Nep1, if, Nep3, Amph, eas, t, Tg, unc-104, Spn42Da, Cds,
cry, anchor, comt, speck, Idgf4
